# myofibrillar myopathy 8

Organism: Caenorhabditis elegans
Source: Alliance of Genome Resources disease annotations
Evidence codes: IEA electronic annotation

A myofibrillar myopathy that is characterized by childhood onset of slowly progressive proximal muscle weakness and atrophy resulting in increased falls, gait problems, and difficulty running or climbing stairs, and has material basis in autosomal recessive inheritance of homozygous or compound heterozygous mutation in the PYROXD1 gene on chromosome 12p12.

Associated genes (1):
- C26D10.3 (Pyridine nucleotide-disulfide oxidoreductase domain-containing protein 1): implicated via orthology, IEA based on PYROXD1 (Hsa)

Identifier: DOID:0080308
Synonyms: MFM8; PYROXD1-RELATED CONDITION
Parent terms: is a autosomal recessive disease; is a myofibrillar myopathy
